PC(20:4(5Z,8Z,11Z,14Z)/P-18:1(11Z))
Homo sapiens, Harmonizome dataset HMDB Metabolites of Enzymes

Link: http://www.hmdb.ca/metabolites/HMDB08457
Set type: metabolite
Association: protein-metabolite associations by manual literature curation
Measurement: association by literature curation

Genes (77):
- ABCB4 (ATP binding cassette subfamily B member 4)
- APOA5 (apolipoprotein A5)
- ARFGAP1 (ARF GTPase activating protein 1)
- ATP10A (ATPase phospholipid transporting 10A (putative))
- ATP10B (ATPase phospholipid transporting 10B (putative))
- ATP10D (ATPase phospholipid transporting 10D (putative))
- ATP11A (ATPase phospholipid transporting 11A)
- ATP11B (ATPase phospholipid transporting 11B (putative))
- ATP11C (ATPase phospholipid transporting 11C (ATP11C blood group))
- ATP8A1 (ATPase phospholipid transporting 8A1)
- ATP8A2 (ATPase phospholipid transporting 8A2)
- ATP8B1 (ATPase phospholipid transporting 8B1)
- ATP8B2 (ATPase phospholipid transporting 8B2)
- ATP8B3 (ATPase phospholipid transporting 8B3)
- ATP8B4 (ATPase phospholipid transporting 8B4 (putative))
- ATP9A (ATPase phospholipid transporting 9A)
- BDH1 (3-hydroxybutyrate dehydrogenase 1)
- CEPT1 (choline/ethanolamine phosphotransferase 1)
- CHKA (choline kinase alpha)
- CHPT1 (choline phosphotransferase 1)
- CLC (Charcot-Leyden crystal galectin)
- LCAT (lecithin-cholesterol acyltransferase)
- LPCAT1 (lysophosphatidylcholine acyltransferase 1)
- LPCAT2 (lysophosphatidylcholine acyltransferase 2)
- LPCAT3 (lysophosphatidylcholine acyltransferase 3)
- LRAT (lecithin retinol acyltransferase)
- LYPLA1 (lysophospholipase 1)
- LYPLA2 (lysophospholipase 2)
- MOGAT2 (monoacylglycerol O-acyltransferase 2)
- PCTP (phosphatidylcholine transfer protein)
- PCYT1A (phosphate cytidylyltransferase 1A, choline)
- PCYT1B (phosphate cytidylyltransferase 1B, choline)
- PEBP1 (phosphatidylethanolamine binding protein 1)
- PEBP4 (phosphatidylethanolamine binding protein 4)
- PEMT (phosphatidylethanolamine N-methyltransferase)
- PITPNA (phosphatidylinositol transfer protein alpha)
- PITPNB (phosphatidylinositol transfer protein beta)
- PITPNM1 (phosphatidylinositol transfer protein membrane associated 1)
- PITPNM2 (phosphatidylinositol transfer protein membrane associated 2)
- PITPNM3 (PITPNM family member 3)
- PLA2G10 (phospholipase A2 group X)
- PLA2G12A (phospholipase A2 group XIIA)
- PLA2G12B (phospholipase A2 group XIIB)
- PLA2G15 (phospholipase A2 group XV)
- PLA2G1B (phospholipase A2 group IB)
- PLA2G2A (phospholipase A2 group IIA)
- PLA2G2C (phospholipase A2 group IIC)
- PLA2G2D (phospholipase A2 group IID)
- PLA2G2E (phospholipase A2 group IIE)
- PLA2G2F (phospholipase A2 group IIF)
- PLA2G3 (phospholipase A2 group III)
- PLA2G4A (phospholipase A2 group IVA)
- PLA2G4B (phospholipase A2 group IVB)
- PLA2G4C (phospholipase A2 group IVC)
- PLA2G4D (phospholipase A2 group IVD)
- PLA2G4E (phospholipase A2 group IVE)
- PLA2G4F (phospholipase A2 group IVF)
- PLA2G5 (phospholipase A2 group V)
- PLA2G6 (phospholipase A2 group VI)
- PLB1 (phospholipase B1)
- PLCD3 (phospholipase C delta 3)
- PLD1 (phospholipase D1)
- PLD2 (phospholipase D2)
- PLD3 (phospholipase D family member 3)
- PLD4 (phospholipase D family member 4)
- PLD6 (phospholipase D family member 6)
- PLSCR1 (phospholipid scramblase 1)
- PLSCR2 (phospholipid scramblase 2)
- PLSCR3 (phospholipid scramblase 3)
- PLSCR4 (phospholipid scramblase 4)
- PLSCR5 (phospholipid scramblase family member 5)
- PLTP (phospholipid transfer protein)
- PNPLA6 (patatin like domain 6, lysophospholipase)
- PTDSS1 (phosphatidylserine synthase 1)
- SCGB1A1 (secretoglobin family 1A member 1)
- SGMS1 (sphingomyelin synthase 1)
- SGMS2 (sphingomyelin synthase 2)
